Organism: Homo sapiens
Source: Enrichr library Tabula Sapiens
Set type: marker genes of a cell type
Resource: https://tabula-sapiens-portal.ds.czbiohub.org/

Genes (100):
AREG, ARL4C, B2M, BTG1, CALM1, CCL5, CYBA, DDX5, EEF1A1, EIF1, FAU, FOS, FTH1, FTL, GNLY, H1-4, H3-3B, HBA2, HLA-A, HLA-B, HLA-C, HLA-E, JUN, JUND, KLRD1,
MT-ATP6, MT-CO1, MT-CO2, MT-CO3, MT-CYB, MT-ND1, MT-ND2, MT-ND3, MT-ND4, MT-ND5, NACA, NKG7, PFN1, PTMA, PTPRC, RPL11, RPL12, RPL13A, RPL14, RPL15, RPL18, RPL18A, RPL19, RPL21, RPL26,
RPL28, RPL29, RPL3, RPL30, RPL32, RPL34, RPL35A, RPL37, RPL39, RPL41, RPL5, RPL6, RPL7A, RPL9, RPLP1, RPLP2, RPS11, RPS13, RPS14, RPS15, RPS15A, RPS16, RPS18, RPS19, RPS2,
RPS21, RPS23, RPS24, RPS27, RPS27A, RPS28, RPS29, RPS3, RPS3A, RPS4X, RPS6, RPS7, RPS8, RPS9, S100A4, S100A8, S100A9, SH3BGRL3, SRGN, TMSB10, TMSB4X, TPT1, TSC22D3, TXNIP, UBA52

Gene set: Blood-nk Cell
